# H2AFX

Organism: Homo sapiens
Source: miEAA, NPInter mature

microRNAs (33):
hsa-miR-548x-3p, hsa-miR-302b-3p, hsa-miR-10b-3p, hsa-miR-328-3p, hsa-miR-302d-3p, hsa-miR-3141, hsa-miR-138-2-3p, hsa-miR-198, hsa-miR-3196, hsa-miR-501-3p, hsa-miR-219a-1-3p, hsa-miR-1324, hsa-miR-24-2-5p, hsa-miR-4264, hsa-miR-455-3p, hsa-miR-663b, hsa-miR-5195-3p, hsa-miR-362-3p, hsa-miR-3163, hsa-miR-145-3p, hsa-miR-761, hsa-miR-3151-5p, hsa-miR-3190-5p, hsa-miR-16-1-3p, hsa-miR-1287-5p,
hsa-miR-500a-3p, hsa-miR-636, hsa-miR-500b-5p, hsa-miR-22-3p, hsa-miR-3180-3p, hsa-miR-3202, hsa-miR-182-3p, hsa-miR-570-3p
